# Upper airway obstruction

Organism: Homo sapiens
Source: Human Phenotype Ontology gene annotations

Increased resistance to the passage of air in the upper airway.

Genes with this phenotype in their diseases (16):
- AHDC1 (AT-hook DNA binding motif containing 1): AHDC1-related intellectual disability-obstructive sleep apnea-mild dysmorphism syndrome (ORPHA:412069, frequent); AHDC1-related intellectual disability - obstructive sleep apnea - mild dysmorphism syndrome (OMIM:615829, 3/3)
- BTNL2 (butyrophilin like 2): Sarcoidosis (ORPHA:797, occasional)
- COL11A1 (collagen type XI alpha 1 chain): Autosomal dominant myopia-midfacial retrusion-sensorineural hearing loss-rhizomelic dysplasia syndrome (ORPHA:440354, very frequent)
- DDRGK1 (DDRGK domain containing 1): Spondyloepimetaphyseal dysplasia, Shohat type (ORPHA:93352, occasional)
- FGFR2 (fibroblast growth factor receptor 2): Antley-Bixler syndrome without genital anomalies or disordered steroidogenesis (OMIM:207410)
- FGFR3 (fibroblast growth factor receptor 3): achondroplasia (OMIM:100800)
- GNE (glucosamine (UDP-N-acetyl)-2-epimerase/N-acetylmannosamine kinase): Sialuria (ORPHA:3166, very frequent)
- HLA-DRB1 (major histocompatibility complex, class II, DR beta 1): Sarcoidosis (ORPHA:797, occasional)
- KCNJ6 (potassium inwardly rectifying channel subfamily J member 6): Keppen-Lubinsky syndrome (ORPHA:435628, frequent); Keppen-Lubinsky syndrome (OMIM:614098, 1/3)
- LMNA (lamin A/C): Hutchinson-Gilford progeria syndrome (ORPHA:740, occasional)
- POR (cytochrome p450 oxidoreductase): Antley-Bixler syndrome without genital anomalies or disordered steroidogenesis (OMIM:207410)
- SH3BP2 (SH3 domain binding protein 2): Cherubism (ORPHA:184, occasional)
- SOX9 (SRY-box transcription factor 9): Isolated Pierre Robin sequence (ORPHA:718, frequent)
- XPNPEP2 (X-prolyl aminopeptidase 2): Renin-angiotensin-aldosterone system-blocker-induced angioedema (ORPHA:100057, occasional)
- ZMPSTE24 (zinc metallopeptidase STE24): Hutchinson-Gilford progeria syndrome (ORPHA:740, occasional)
- ZSWIM6 (zinc finger SWIM-type containing 6): Acromelic frontonasal dysplasia (ORPHA:1827, occasional); acromelic frontonasal dysostosis (OMIM:603671, occasional)

Further genes annotated to more specific terms (1):
F12

Identifier: HP:0002781
Parent terms: is a Airway obstruction
Child terms with annotated genes: Episodic upper airway obstruction (1)
